Organism: Canis lupus familiaris
Source: Gene Ontology annotations
Aspect: biological process
Evidence codes: IEA electronic annotation

Genes annotated directly (1):
- MAD2L2 (mitotic arrest deficient 2 like 2): involved in, IEA

GO term: DNA damage response, signal transduction resulting in transcription
A cascade of processes initiated in response to the detection of DNA damage, and resulting in the induction of transcription.
Identifier: GO:0042772
Parent terms: is a signal transduction in response to DNA damage
